ribose-5-P isomerase deficiency
Homo sapiens, GenCC gene-disease validity submissions

Identifier: MONDO:0012073

Genes (1):
- RPIA (ribose 5-phosphate isomerase A): moderate (autosomal recessive, Ambry Genetics); strong (autosomal recessive, Labcorp Genetics (formerly Invitae)) PMID:14988808 PMID:20499043; supportive (autosomal recessive, Orphanet) PMID:14988808 PMID:20499043; strong (autosomal recessive, PanelApp Australia) PMID:14988808 PMID:31056085; 1 more
